# Ruthenium

Organism: Homo sapiens
Source: Harmonizome dataset CTD Gene-Chemical Interactions
Set type: chemical
Association: gene-chemical associations by manual literature curation
Measurement: association by literature curation

An iron group element atom that has formula Ru. (Chemical Entities of Biological Interest Ontology, CHEBI_30682)

Genes (13):
ANXA5, BAD, CASP3, CASP9, CKB, CKM, GSK3A, GSK3B, MDM2, MDM4, PARP1, PMAIP1, TP53

Link: http://ctdbase.org/detail.go?type=chem&acc=D012428
